FASN
Homo sapiens, miEAA, NPInter precursor

microRNAs (3):
hsa-mir-1303 hsa-mir-222 hsa-mir-26a-1
